# Myeloid sarcoma

Organism: Homo sapiens
Source: Enrichr library Rare Diseases GeneRIF ARCHS4 Predictions
Set type: genes associated with a disease
Resource: https://www.ncbi.nlm.nih.gov/gene/about-generif

Genes (200):
TMEM127, NFKB2, UPF1, HCK, SMAP2, CHST11, PIK3AP1, LMNB1, ARHGAP4, PBX2, TRAPPC14, PTPN6, SRRM2, FGR, APH1A, ADAR, RNF169, RP11-488L18.4, HLA-B, HNRNPL, MAPKAPK2, GRK6, PIK3CD, TLR2, ZNF592,
ZDHHC18, LILRB3, VASP, ADGRE5, ARHGEF1, ITGAM, CCR1, TBC1D2B, DOCK8, SEPTIN9, CSNK1G2, ISY1-RAB43, MYO9B, MYO1F, FBRS, MTA2, U2AF2, NUP210, IL17RA, DNM2, SUPT6H, MYO1G, ALOX5, DOCK2, RAB35,
ACTR2, TRAPPC10, EFHD2, CD53, RASSF5, FLII, PPM1M, FMNL1, XPO6, ELL, MPEG1, LRCH4, WAS, HCLS1, AP5B1, WIPF1, STAT6, RPS6KA1, PACSIN2, NOD2, CDC42SE1, NDOR1, NLRC5, PICALM, PPP1R18,
TRIM25, TYK2, SIPA1, TAP1, AKNA, SH3BP1, PPP1R9B, ZNF710, ADCY7, HLA-A, WDR81, SLC6A6, LCP1, IRAK3, CSK, PRKCD, SF1, NCF2, LAPTM5, TLR8, SYK, DIAPH1, MAN2B1, SMCR8, STAT5B,
SUN2, GMIP, STX11, GATAD2A, APOBR, TCIRG1, PLEKHO2, LILRB2, RELT, CMTR1, IL10RA, CSF2RB, PTK2B, SPI1, EML3, UNC13D, STXBP2, PREX1, IKZF1, SART1, ADAM8, CPSF7, KDM5C, STK40, CYTH1,
ARHGAP27, GPSM3, PPP6R1, LSP1, LGALS9, GAK, WDR1, PTPRC, COTL1, DOK3, PARVG, TGFB1, KLF13, NADK, CTDSP1, ANAPC2, APBB1IP, DENND4B, IRF5, CORO1A, ACIN1, MAP3K3, SP1, RIN3, VSIR,
LYN, AOAH, RAPGEF1, NRROS, GNAI2, HNRNPUL1, OGFR, MSN, EVI2B, HLA-E, ARHGEF2, MCL1, PRMT2IP, PIK3R5, MGAT1, NCKAP1L, PLCB2, UNC93B1, PACS1, KDM2A, CYTH4, TNFRSF1B, CLASRP, SZRD1, THEMIS2,
NBEAL2, UBTF, ELF4, DCAF15, GRK2, CTSS, KHNYN, ARHGAP30, CRTC2, MYH9, TATDN2, ZDHHC5, SHKBP1, TEP1, ARRB2, IGF2R, TLN1, ACTR3, ARAP1, ATP2A3, SBNO2, EHBP1L1, ITGAX, ARHGAP45, TLR1
